Organism: Caenorhabditis elegans
Source: WormBase phenotype annotations

Genes whose perturbation gives this phenotype (2):
- eat-20 (Abnormal pharyngeal pumping eat-20): (allele) WBPaper00003907
- H30A04.2 (ncRNA): (allele) WBPaper00003907

Further genes annotated to more specific terms (19):
- apy-1 (Apyrase apy-1)
- daf-1 (Cell surface receptor daf-1)
- daf-14 (Smad-related protein daf-14)
- daf-15 (Raptor N-terminal CASPase-like domain-containing protein)
- daf-7 (Dauer larva development regulatory growth factor daf-7)
- daf-8 (Smad protein daf-8)
- egl-4 (cGMP-dependent protein kinase;cGMP-dependent protein kinase egl-4)
- flu-1
- flu-3
- flu-4
- gpla-1 (Bursicon)
- him-7
- hlh-28 (BHLH domain-containing protein)
- hlh-29 (BHLH domain-containing protein)
- hsp-4 (Endoplasmic reticulum chaperone BiP homolog;Heat shock 70 kDa protein D)
- ire-1 (Serine/threonine-protein kinase;non-specific serine/threonine protein kinase)
- kynu-1 (Kynureninase)
- pst-1 (Adenosine 3'-phospho 5'-phosphosulfate transporter 1)
- shc-1 (SHC-transforming protein homolog 1)

Phenotype: alimentary system pigmentation variant
Animals exhibit variations in the accumulation or expression of biochromes or any other substances that alter transparency/translucency of the alimentary system.
Identifier: WBPhenotype:0000293
Parent terms: is a organ system pigmentation phenotype; is a alimentary system morphology variant
Child terms with annotated genes: intestine dark (11); intestinal fluorescence increased (7); intestinal fluorescence decreased (1)
